MAK21
Saccharomyces cerevisiae, YeastEnrichr library PPI Hubs BioGRID 2018

Set type: interaction partners of the named gene

Genes (157):
URA2, NOP2, MAK5, CRM1, YTA7, UBP10, NOP7, ERB1, CIC1, DBP9, RPL15A, HHT1, DBP10, CMR1, RPL7A, RPL27A, RIX1, DHH1, SHE2, SNR17B, SBP1, SNU13, RPL12A, RPL16A, MAK21,
NOC4, SPB1, TUB3, MRT4, PAB1, RPL8B, RDN37-2, NOP9, SOF1, MRD1, NHP2, NOP56, NIP7, UTP15, KRI1, NOP16, RLP7, SPB4, ISW1, RPL2A, DBP7, SNR17A, RRS1, MPP10, RPA12,
BMS1, RPF2, BRX1, EBP2, FRK1, HHT2, NOC2, RPL33B, NUG1, SSA1, YTM1, RPS24B, LOC1, UTP20, CGR1, NOP15, GAR1, HHF2, RPA190, RPL1A, NOG2, FPR3, HHF1, SMT3, BRE5,
FUN12, NPL3, RRP1, NOP58, NSA1, RPL17B, ULP2, UBP3, DSN1, UTP10, HAS1, NSR1, RIX7, NOC3, NOG1, UTP21, RPA49, RPS16A, NOP10, HTA2, REX4, MTR4, RPS22B, TOM1, NOP4,
YOR1, CBF5, RPL3, KRE33, RPL26B, RRP15, RPC82, NOP6, RPA135, NOP12, NSA2, JJJ1, SSF1, RPS18A, NOP53, RPL13A, RPL6B, OAF1, RPL11B, DBP3, BFR1, RPP2B, RRP12, RPL18A, PUF3,
RSA3, RRP9, MYO1, RDN37-1, TIF6, URB1, GIS2, RPF1, RPL5, RPL13B, DRS1, SSB1, KRR1, HCA4, DCP2, RPL4A, RPL31A, RPL28, BUL2, PUF2, VAM6, SGF29, RPS14A, RPL36B, RPL20A,
PRP43, RRP5, RPL30, NAN1, UTP14, UTP13, NOP1
